Disease: radiation-induced lung injury
Species: Homo sapiens
Database: Rat Genome Database disease ontology annotations
Description: This is a disease that features damage to the lungs as a result of exposure to ionizing radiation. In general terms, such damage is divided into early inflammatory damage (radiation pneumonitis) and later complications of chronic scarring (radiation fibrosis). Pulmonary radiation injury is an unavoidable risk of radiation therapy administered to treat thoracic or lung cancer.
Identifier: DOID:9009402
Synonyms: RILI
Parent terms: is a interstitial lung disease; is a Radiation Injuries
Child terms with annotated genes: Radiation Pneumonitis (21)
Evidence codes: IAGP association of genotype and phenotype

Genes annotated directly (1):
- NOS2 (nitric oxide synthase 2): IAGP PMID:24746566

Further genes annotated to more specific terms (21):
CCL17 SMAD3 NOS3 C4BPA IL13 TNF TGFB1 HBB IL1A MIF CCL22 IL1B TNFRSF1A VTN CBLB ATM C3 IL6 ALOX5 CCN2 SFTPD
